Organism: Homo sapiens
Source: miEAA, TAM Function precursor

microRNAs (12):
hsa-mir-143, hsa-mir-200b, hsa-mir-210, hsa-mir-485, hsa-mir-138-1, hsa-mir-18a, hsa-mir-15a, hsa-mir-155, hsa-mir-137, hsa-mir-138-2, hsa-mir-196b, hsa-mir-433

microRNA set: Response to Hypoxia
